# MAP4K1 (mitogen-activated protein kinase kinase kinase kinase 1)

Organism: Homo sapiens
Source: KEA3, STRING library
Content: functional partners from STRING

Associated proteins (394):
RPTOR, BANK1, PRKCD, GAK, ARHGDIG, MAPK8IP3, MAP3K1, CD52, IKZF3, SFSWAP, STK32B, BIN2, BLNK, APBB1IP, CTTNBP2NL, CD247, DUSP5, MYC, CD79A, CD6, ELF3, FBXW12, CXCR3, USP11, PYHIN1,
SLC46A3, RASGRP2, CRKL, PIK3CG, KDM6A, SH3GL3, TXK, MAGEC2, ATL3, RTN3, MAP3K4, MAPK9, GRB2, MAP2K4, NFATC2IP, KDM6B, PPP4R3B, HLA-DRB1, FBXW7, STK32A, ADCY8, SH3KBP1, PTPRC, PIM2, TRAF3IP3,
SLC14A1, DOCK8, VGLL4, PIK3CA, DHTKD1, SGK2, DUSP12, RASGRP4, CD2, INPPL1, RRAGA, PPP2R3C, PRKCQ, ZAP70, ETV6, FYB1, LY9, FAXDC2, AKT3, SNX20, ERBB4, MOS, DUSP14, GRAP2, CCDC3,
FLNB, ADCY7, IL18R1, EFTUD2, ADCY9, BTAF1, LOC102724560, PIK3C2B, ARFGEF1, SKAP1, RASA2, PHKB, ZNF134, EGLN1, STAM2, POU2AF1, MAPK11, HLA-DMA, MCL1, PHF10, MAPK8IP1, PPP3CC, TMC8, RPS6KB1, MAP1S,
ATL2, TNFRSF9, ACAP1, PAK1IP1, SOS2, DOCK4, PTEN, UBASH3B, ADCY6, RUFY3, NKG7, EGLN2, ERBB2, CACNA2D2, BCKDK, HRAS, MAPK1, TSC2, NKTR, SH2D1A, H2AC4, INPP5D, SPOCD1, NFKBIA, CXCR2,
GRAP, ATP2A3, PARVG, PPIG, SIRPB1, PIK3C2A, ZNF160, LOXL4, MAP3K7, SEC14L1, MAP3K5, RRAGD, ATL1, CEACAM4, MS4A1, DBNL, IDUA, ENPP7, CDC42, DUSP1, CARD11, LYN, IL2RG, MAPK12, SKP1,
LAT2, MAP4K4, ADCY4, IL4, CTTNBP2, PPP4R3A, SIPA1L1, IPMK, FGF12, ALKBH6, GNG12, ARHGAP45, PPP4C, SERAC1, LCK, HLA-DRA, EPS8L2, SPN, CD3D, ADCY2, ARHGDIB, PRKCB, LRRK1, NFATC2, DGKQ,
CASP3, BTK, SLC36A4, WDR26, MAPK8IP2, CD3G, MAS1, MAP3K6, MAPK14, PTPRCAP, AGPAT3, SLK, ELF5, DENND1C, MAF, RRAGC, RPS6KB2, MYO1G, RALGDS, MKNK1, CACNA2D3, CDKL1, PHF8, A1BG-AS1, SHC1,
CD4, HLA-DOA, ETV7, MAPK8, PIP4P1, GMFG, IL2, PKM, PLCB2, SYK, HLA-DOB, IKBKB, TNFRSF13C, DDX27, DBN1, GRB10, SASH3, PABIR3, RASGRP1, RASGRP3, HCLS1, PAM16, RORC, STK10, LATS1,
PIK3R1, SPRY1, RRAS2, TNF, SLC36A3, LCP2, WLS, FYN, ARHGAP30, IRS1, ATF1, WAS, MAST1, SLC33A1, EGFR, LPAR6, ITGB7, MAP3K11, PI4KB, CD27, BCL2A1, SLC36A1, HSPBAP1, COPZ1, CORO1A,
SIDT2, FAM117A, CUL7, CDK2AP2, CD79B, MST1, PXN, EEF1A1, PTPN22, PRKCE, SRSF8, CIB3, NCKAP1L, HCRTR2, SIT1, NCKIPSD, CTLA4, PTPN6, ERBB3, CD48, IL15RA, PVRIG, TBC1D3, HCRTR1, DOCK2,
ALKBH4, MAPK13, CDKL2, SAV1, RYR1, YTHDC2, CERKL, HSPA6, ITGAL, ARAP1, MBP, RAPGEF1, EEF1A2, CACNG8, PTPN11, EPS8L1, YAP1, AKT1, BOK, MAP3K2, CD70, RAPGEF4, IL2RB, COG1, EPS8L3,
PITPNA, SRC, RHOH, SGK3, SMG1, MACF1, TBC1D10C, PTPN7, SIPA1L2, CHMP4C, LAG3, CD3E, GRAPL, CD19, ELF4, CD28, MAP3K8, DPAGT1, ELF1, KIDINS220, TBL3, SGK1, SUV39H2, MAPK6, FLNA,
RBX1, SOS1, HSP90AA1, LAT, MAPK10, MAP3K9, SLC35C1, SKAP2, PDCD4, MTOR, ITK, EHF, ABL1, ADAP1, PRKAG1, RAC2, COL4A3, CCDC33, ATP1B2, ANAPC2, CD37, AKT2, NFX1, DAPP1, WWTR1,
MOB1A, NCK1, SLC36A2, MAP2K7, VPS33B, LSP1, SLAMF1, RASGRF1, CLNK, C3orf18, SPIB, REL, RASAL3, PLCG1, BLK, AGPAT4, PIK3CD, ARHGAP9, ELF2, ARHGAP15, JUN, VAV1, RASSF5, DUSP2, ADCY5,
JMJD8, ALG1, UBASH3A, EPS8, TAF7, SSH1, ITGB2, RRAGB, KALRN, CRK, CD72, TRHR, DNAJC6, CD96, FBXW9, FBXW8, PIK3CB, MPL, STK32C
